GO term: phosphopantetheine binding
Species: Canis lupus familiaris
Database: Gene Ontology annotations
Description: Binding to phosphopantetheine, the vitamin pantetheine 4'-(dihydrogen phosphate).
Identifier: GO:0031177
Parent terms: is a vitamin binding; is a anion binding; is a modified amino acid binding; is a sulfur compound binding
Aspect: molecular function
Evidence codes: IEA electronic annotation

Genes annotated directly (1):
- FASN (fatty acid synthase): enables, IEA
